Set: GOBP_BUNDLE_OF_HIS_DEVELOPMENT
Species: Homo sapiens
Database: MSigDB 2026.2.Hs, GO biological process
Description: bundle of His development
Exact source: GO:0003166

Members (5):
HOPX NKX2-5 IRX3 TBX5 ID2
